Organism: Canis lupus familiaris
Source: Gene Ontology annotations
Aspect: biological process
Evidence codes: IEA electronic annotation

Genes annotated directly: involved in, IEA (5):
- GJA5 (gap junction protein alpha 5)
- NPHP3 (nephrocystin 3)
- WNT5A (Wnt family member 5A)
- WNT11 (Wnt family member 11)
- DAND5 (DAN domain BMP antagonist family member 5)

Further genes annotated to more specific terms (10):
ACVR1 BMPR2 GATA4 HEY2 ISL1 NOTCH2 SOX4 TBX20 TGFB2 ZFPM1

GO term: atrial septum development
The progression of the atrial septum over time, from its initial formation to the mature structure.
Identifier: GO:0003283
Parent terms: is a cardiac septum development; part of cardiac atrium development
Child terms with annotated genes: septum primum development (4); septum secundum development (1); atrial septum morphogenesis (10)
